# diacyl lipopeptide binding (GO:0042498)

Organism: Rattus norvegicus
Source: miEAA, GO Annotations indirect mature

microRNAs (2):
rno-miR-144-3p, rno-miR-344b-1-3p
